Organism: Danio rerio
Source: Gene Ontology annotations
Aspect: cellular component
Evidence codes: IBA biological aspect of ancestor; IEA electronic annotation; ISS sequence or structural similarity

Genes annotated directly (3):
- aebp2 (AE binding protein 2): part of, ISS; IBA; IEA
- ezh1 (enhancer of zeste 1 polycomb repressive complex 2 subunit): part of, IBA
- jarid2b (jumonji and AT-rich interaction domain containing 2b): part of, ISS

Genes annotated directly: part of, ISS; IBA (6):
eed ezh2 rbbp4 rbbp7 suz12a suz12b

GO term: ESC/E(Z) complex
A multimeric protein complex that can methylate lysine-27 and lysine-9 residues of histone H3. In Drosophila the core subunits of the complex include ESC, E(Z), CAF1 (NURF-55) and SU(Z)12. In mammals the core subunits of the complex include EED, EZH2, SUZ12 and RBBP4.
Identifier: GO:0035098
Synonyms: Extra Sex Combs/Enhancer of Zeste complex; polycomb repressive complex 2; PRC2 complex
Parent terms: is a PcG protein complex; is a histone methyltransferase complex
